Organism: Candida parapsilosis CDC317
Source: Gene Ontology annotations
Aspect: cellular component
Evidence codes: IEA electronic annotation

Genes annotated directly (1):
- KIN2 (serine/threonine protein kinase): located in, IEA

Further genes annotated to more specific terms (2):
- CPAR2_206890 (uncharacterized protein)
- GLC7 (type 1 serine/threonine-protein phosphatase catalytic subunit)

GO term: non-growing cell tip
A cell tip at which no growth takes place. For example, in fission yeast the cell end newly formed by cell division does not grow immediately upon its formation, and lacks actin cytoskeletal structures.
Identifier: GO:0035839
Synonyms: non-growing cell end
Parent terms: is a cell tip
Child terms with annotated genes: cell cortex of non-growing cell tip (2)
